Set: HOXC9
Organism: Homo sapiens
Source: Harmonizome dataset ChEA Transcription Factor Targets
Set type: transcription factor
Association: target gene-transcription factor associations from low-throughput or high-throughput transcription factor functional studies
Measurement: association by data aggregation
homeobox C9. This gene belongs to the homeobox family of genes. The homeobox genes encode a highly conserved family of transcription factors that play an important role in morphogenesis in all multicellular organisms. Mammals possess four similar homeobox gene clusters, HOXA, HOXB, HOXC and HOXD, which are located on different chromosomes and consist of 9 to 11 genes arranged in tandem. This gene is one of several homeobox HOXC genes located in a cluster on chromosome 12. [provided by RefSeq, Jul 2008] (NCBI Entrez Gene Database, 3225)
Link: http://www.ncbi.nlm.nih.gov/gene/3225

Genes (1980):
MMS19, MC4R, BCO2, FAM66C, CCND1, RBSN, ZNF790, C15orf40, MRPS14, ASB16, H1-3, ZNF175, MTIF3, NEK3, ANGPT2, ZNF548, H2BC10, TUT1, SDC1, NUBPL, HMG20A, ZNF133, C12orf43, ODR4, ACOX3,
VTRNA1-2, CWF19L2, POLL, PFDN6, RAD9B, DHX8, RPL7A, NBN, SLC25A38, H3C7, TMEM101, DCP1B, RRP12, ZNF24, SYS1, HABP4, EYA1, AKIRIN1, FTL, TSPAN31, TYW1B, UBA5, NOSIP, KIAA1586, SNX11,
ACBD3, TMEM209, PSMA2, DUSP5, CARD9, MSRB1, ZMAT2, FBXO46, SIVA1, SCARNA2, RBMS2, PRKAG3, SIRT6, ZNF317, MTFR2, RUFY3, NUP205, NDUFA13, C11orf71, CCDC90B, SETD4, RNF216, APBB3, MED23, ARPC1A,
ZNF75A, DNAAF3, C6orf52, MGAT2, NCAPD2, ZNF462, CEP68, NSUN4, NR0B2, TBX2, TBC1D15, ZNF91, ACYP1, UBE2B, DBT, MIX23, NOP58, UBE2E1, ZBTB3, IREB2, DZIP3, NR2C1, ATP6V1G1, APOBEC3C, CCDC150,
MFAP1, PAK5, NUP43, ZNF776, ZNF622, TAF1D, RPL17, EIF3L, MAP3K13, NAALAD2, CCDC191, CCDC9, PLCXD3, ARL6, ZNF30, NAV1, METTL3, MRPL18, TMEM102, ARGLU1, TRIM41, NOP14, DPH5, MICU1, HSPB1,
QTRT1, OVCA2, POT1, SRSF3, NUAK2, PSMC6, IFTAP, CSNK1G3, SNRNP70, RALGAPA1, MED6, TMCC2, TRIOBP, TBCC, H3C11, ZWILCH, NTHL1, CCDC157, LAPTM4B, MRPL28, FYCO1, VPS25, LOC401242, SARNP, ZNF738,
SOX4, MRE11, POLH, PIBF1, MON2, BDP1, NUDT13, E4F1, CARS2, PDP2, ZNF92, COX7B, CLNS1A, ADCK1, DNAJC19, MTERF4, TLX1, ATF6B, SLC25A44, PNPO, RBM18, PXMP4, CLDND1, CRIPT, ATP6V1D,
PPP2R2B, BRD3, MRPS10, C11orf58, ZNF274, TRIM59, CINP, CSTF3, TMED1, ZNF292, CBFA2T2, INPP5J, LOC145783, LRCH3, FEM1C, HNRNPUL1, INSYN2B, RPS9, PSMC4, UBB, ERG28, DCTN3, COMMD4, CDK4, PEMT,
ATP5F1E, UQCC1, TTC1, FGD4, RFXANK, DYNC1I2, GALK2, NDUFB7, TASP1, EMG1, CSGALNACT2, NOL6, MTHFD1, NELFE, MIR335, CLHC1, YJU2, POLD2, KLHL12, MAX, LRRN3, ERO1B, VPS41, ZNF649, EEF1B2,
CCDC126, LANCL1, RAB3GAP2, H3C10, TMEM198, PSMA3, TIPIN, CFAP57, KAT5, KLHL25, NDUFAF1, NUSAP1, C11orf65, NOP10, SNHG5, KGD4, FLJ30679, TIMM29, ZMYND8, ZNF224, SNHG1, SAMD15, WIPF2, TCHP, MTMR9,
MRPL46, JTB, UBOX5, HROB, GMFB, E2F4, JMJD1C, GEMIN7, GOLT1B, UBAP1, NDUFV1, FNIP1, MAN2C1, TCF7L2, THAP6, PPP1R15A, PRPF18, SNHG8, GDAP1, COX6B1, RPL26L1, ISLR, GEMIN5, DYNC2I1, MRPL12,
CEP135, NBAS, NDUFA12, ZNF140, FAM185A, NHLRC2, MRPL52, LOC100270746, ZNF775, MRPS27, DYNC2I2, RAB3C, CFAP20, MRPL53, CTH, HOXD8, GAS5, AKAP8L, TOPORS, NCOA3, CELF3, RUNX1, CCDC61, UNK, MIR7-3HG,
ELP4, CWF19L1, LOC152225, MRPL30, ZNHIT6, ACTR6, SGF29, LOC646999, EIPR1, PCDHB1, SUPT5H, FCF1, MTCL3, OXA1L, GTF3C6, VEZT, ZFP1, RPL15, FAM216A, NOAZFP, AARS2, CELSR3, RTCA, PGAP3, TAFA2,
GADD45G, SRGAP3, DPY19L2, DNAJC30, RNF121, RUSF1, TIA1, XPNPEP3, CPLX2, PSMD9, UBL5, NOTCH2NLA, NDUFAF2, ZNF143, OTUD6B, DNAJB12, RAD1, PIP5K1A, POLR2I, CHD6, GCH1, COX6C, TRMT13, ORC6, CSNK2B,
NUDT16, GGT5, CORO2A, RPS3A, AQP1, FAM218A, HINFP, H2AC21, PAN2, ALS2, RSF1, NRAS, ACTR8, ABRAXAS2, LOC283922, FAM111B, ZNF211, ABLIM1, TRIM45, WDR48, CD46, SOX2, ANGEL2, CCDC175, MYG1,
RPL36A, HMGN3, TUBE1, LBH, CTDSP2, RGS9, IDH3B, TRIM11, MIR330, GOLGA5, CDC16, FNTB, RPL22L1, TESC, DPP6, TBP, CREBZF, MPHOSPH8, TYW5, GATAD1, WDR90, LRRC4C, RBL2, SNORA13, PCNA,
CIPC, CHSY1, USE1, MED1, ZC3HC1, KIAA0753, LLPH, ADAR, CEP295, SMG5, STRAP, ALG10, ZNF223, ZNF155, DGCR6L, ZNF526, QRSL1, KRTCAP2, ZNF549, CCDC28A, KCNH1, COMMD9, ZKSCAN8P1, DISP1, YIPF3,
HNRNPLL, LOC652276, ZNF219, ACOT2, CSNK1G1, H2AC12, LOC728323, HES1, ZNF708, METTL2B, MIR125B1, DDIAS, DCP2, HAUS5, AHCY, C19orf53, SNAP25, KNOP1, ZNF17, GFER, GALM, ZNF285, KPTN, COPS7B, ZNF264,
USP39, ZNF429, DBI, MRPL34, NAA38, JADE2, FUCA2, RPS19BP1, ANAPC13, IVD, THSD1P1, NHSL1, RSPH14, WDR87, WDR4, SLC39A1, TIMM44, SBDSP1, SPOP, NUP58, NARS1, MRPS15, SIRT4, CFL1, ZNF229,
HLA-L, BNIP1, PIK3IP1, PEX12, SNU13, DNAAF10, TRNT1, TAS2R20, MIR2277, CCDC121, IPO4, HARS2, PSMB7, RPS15A, ZSCAN32, LGALS1, DAXX, H2BC26, TMEM135, VPS16, TMX1, APBA3, DPH2, USPL1, EPDR1,
ZNF471, ZNF484, ZNF107, PROSER1, INO80D, EXOSC8, NOB1, SENP7, AARS1, GTF2B, PSPH, ABT1, ZMPSTE24, SNRPB2, DIPK2A, NRP1, CDK5RAP1, SUMO2, DPYSL2, GRM7, RIT2, POU2F1, NSMCE1, TP53TG1, GOT1,
HERC1, SLC6A15, SKP2, SPNS1, HIF1AN, LHX5, VTRNA1-1, YAE1, RAB5C, RAD52, HDX, WDR45B, MRPL3, ZNF501, WSCD2, P2RX7, MRPL44, PSMC1, FTH1, PPHLN1, KXD1, CCT6B, SRP14, TMED4, PAFAH2,
FANCF, IFT46, ACTL6A, RWDD2B, OAT, CUL7, RPS16, TSNAX, ZNF578, CFAP65, GNE, ZNF286A, OSGEP, RNF181, PPARGC1A, RPS25, ZNF431, MMAB, FKBP10, ACTN1, SUPT4H1, DHX34, CUEDC2, TMEM169, PPM1K,
UQCRH, PEX16, GOLGA3, DBF4B, LOC150776, ALG2, RAP1B, ASB8, ZNF3, SF3A3, MRFAP1L1, MAST4, KLF12, EEF1AKMT2, OS9, ZNF426, ZNF414, LGMN, C10orf88, POLR1HASP, TRMT112, RPS26, XRRA1, SYNGR4, VAMP4,
MSH5, RNF8, GTSE1, RAB14, NME5, C1orf216, ZNF169, EXD3, CNIH1, ARMC8, ANLN, SELENOH, H2BC5, DDX21, MCFD2, SLU7, LARP4, SMIM7, NAA60, MRPL48, TAX1BP1, ADRB2, MED27, BET1, DNAJC6,
AVPI1, BIVM, TWNK, DEF8, RANBP10, TMEM116, MAD1L1, SNRPD1, ZNF500, SUMF2, RIOX1, GPATCH3, CDC27, VCP, MAP2K6, IPPK, METTL18, FBXO31, DNAJC27, CIMAP1C, HSBP1, FBXO28, ABHD16A, POLR2J3, NDUFB5,
CEBPZ, SMCR8, EXOC4, TTLL1, SSR1, ZNF37BP, CHURC1, METTL25, USP30, PDIA4, TUFM, MEGF8, GFM2, GINS3, C6orf89, GPATCH2, ASNSD1, TTC9C, TMEM184C, RPLP1, MGAT4C, ZKSCAN1, TOMM5, YIPF4, RAD51B,
MIS18A, ZNF271P, ARPC5L, TP53BP1, RSRC2, ZKSCAN4, SNRPA, MRPS17, FOXRED1, ZNF277, SIKE1, ZNF780B, ALDH7A1, RNF111, THAP4, HINT3, RPS19, CBLL1, GPATCH4, NAT10, VPS35, HAUS6, CYP3A5, BBX, MED21,
LONP2, RXRB, ZNF512B, CUTA, RFC3, ACSL3, LYPLAL1, IK, PTPRG, NCSTN, TMEM109, PMS2, CLDN12, MORC3, ZNF491, ATR, SSR2, NCOA4, HOXC10, SRRD, CAAP1, MRPS28, KATNIP, HSPA14, CHERP,
LINC02875, ZNF248, SNX17, ZSCAN23, ZNF490, AGPAT4, ITGB1BP1, ZNHIT3, SBDS, CDK15, FKBPL, AFG2B, TRA2B, FAM120AOS, CENPA, ZNF502, C5orf15, SHCBP1, KIF18B, ZNF671, DNAH6, CCDC47, RPS8, ABHD13, RINT1,
TRIM26, MRPL40, SNORA17A, ATG4B, SERTAD1, SMG8, PHOX2B, NOL12, ZNF205, ADAMTS17, PSPC1, EEF1E1, EDRF1, TOMM22, ZNF350, NDUFA9, PNPLA8, KPNB1, TIMM17A, GNRHR2, TRAPPC8, MMUT, ECHDC1, NUDT17, SELENOW,
AQR, RPL37, MPDU1, KPNA3, PRR13, INTS6, SETDB1, LINC01547, CDK7, FGFR1OP2, TOMM34, RNF44, ABCD4, RBPJ, DPP8, PSMC2, MRPS31, EXOSC1, CPEB2, CANT1, ZNF268, EXT1, ESRRG, DPH3, GABPA,
EID2B, ZNF625, MRPL50, MTMR2, STK16, ATP5F1D, SRRM2, SEPHS2, ZNF563, SUPT16H, ZNF197, SLC25A3, TTC14, CCDC9B, ATP5IF1, LRRTM4, CATSPERD, CSTPP1, CSE1L, TMEM167B, NUP35, GJC3, ZNF568, SMAD6, ARL2,
CLTC, SYT1, SDHD, DEPP1, HAUS8, RBM14, TYW2, XTBD1, E2F6, KIFC1, ZNF700, IFIT1, RBM33, RBM22, VPS52, LOC654342, LARS1, HMGXB4, SCN2B, PFDN5, BCAT2, VTRNA1-3, ATCAY, JPT1, NMNAT1,
PIGM, MIR320A, MZT1, POP7, MTX3, SLC5A6, ODAD4, LMLN, ANAPC2, C14orf119, NAE1, MRPL20, RNF115, RPL10A, NAGPA, INTU, ADSL, KLHL11, B2M, HSPA2, EGR2, CDR2L, MRPL39, DRC9, VKORC1,
OTOP3, NFU1, ARL1, SAMHD1, CBX5, DHODH, TBL2, SNRPB, DNAJC12, BCL2L2, ZCCHC8, SELENOK, PRRC2C, MRPS21, ESF1, POLR3G, H2AC16, AIRIM, THAP5, FIZ1, RNF150, RPS6, UQCRC2, PDSS2, PLEKHM3,
SNORA32, CAT, RSL1D1, FGF9, MC1R, RPS28, MORN4, APH1A, OCEL1, UTP15, RAB21, ATF6, SLC26A7, DUS2, ZNF283, RFT1, ARPP19, ZNF766, RMDN1, ING3, ZNF461, CDKAL1, BTF3, CCDC80, AP3M2,
SF3B6, CACTIN, ST6GALNAC5, WDFY1, ZNF747, MRPS18A, GOPC, TMEM69, SNORD32A, CLN3, BUD31, USP3, CIAO3, COX14, APLP2, POLE3, FKBP15, NECAP1, SCP2, MRPS16, ZNF707, LDLR, CDC123, SPEG, CDC20B,
ITPR1, DPY30, CCNC, EOGT, PTMA, MRPL2, RBMS3, NAF1, PAK6, FIG4, THUMPD1, DNAJC17, FXN, C16orf46, SLC35A3, SLC2A3, RPS29, MED4, FLRT3, RPL30, ZBTB6, TRMT61B, JAK2, PYM1, LYL1,
LUZP6, NF1, TFRC, LIX1L, KIAA0408, ALG3, NFYC, SLC7A11, ZFYVE26, CLEC16A, PRDM2, TBC1D19, SNRPF, CCP110, CTTNBP2NL, TP53, PNPLA6, SEC22B, GNPTG, DCAF4, MAB21L1, PTCD1, ARL2BP, ORC3, ERMP1,
ZNF585B, YKT6, ZNF573, HMMR, ZNF530, CEP43, CAB39L, DENR, EIF2A, ZNF772, SLC16A14, CENPP, MUTYH, MDH2, MLF1, OSCP1, H2AC8, CCDC32, GTF2F1, HOXC5, CNOT4, LMO4, ASB6, PNISR, RAB18,
ZNF670, NDUFA6, ACTL6B, INTS14, VPS39, DCTN6, DRG1, CTU1, RACK1, MAPDA, PCDH15, TTC31, PML, EZH2, HADHA, BECN1, PRDM8, EIF3E, DHPS, RNF25, SPHK2, ID1, ZNF846, CFAP126, PRPF38A,
THOC5, SNHG20, SRP72, PPIG, INHA, CHGB, TAF11, BOLA1, AASDH, MGC72080, ELP6, FOS, TRIM4, FAM8A1, POLE, SCFD2, SLC12A3, PTPN9, LRRFIP2, DPAGT1, ZBED11, SLC30A6, METTL14, THAP1, KLHL24,
MAPK14, STRADA, PUS7L, PAFAH1B3, SDAD1, NGRN, ACBD6, EXOG, C6orf120, FBXO33, DRG2, ZNF138, INTS12, TMEM126B, MTRF1L, H2BC7, TM9SF4, PTRH2, CUL9, TMOD1, CCDC117, PKIB, ZNF454, ATIC, LOC286367,
SAP18, WARS1, COQ4, DCLRE1C, DNAJC2, NIT1, GABPB2, RPP30, STC1, OBI1, GOLPH3, SPOCK2, ELOVL6, OGG1, ADPRS, ATAD3A, SPA17, TSLIG3B, SMIM15, LIX1, ARHGAP5-AS1, ZNF627, DAZAP2, HNRNPR, MTRFR,
PSMD4, BLOC1S5, CCDC39, ATP2A2, RAB3A, TRIR, CLSTN3, TSC1, GTPBP4, GFOD1, IBA57, NCAPH2, AP1G1, C2orf69, RPL37A, ZNF629, LMAN2, NPLOC4, SCAMP1, RNF41, MDP1, SURF6, ERP44, CDC14A, PIGO,
MTERF2, PSMB3, DDX39A, CDON, CCDC89, GTF3C5, RUVBL1, POR, MKNK2, ZNF528, WDR31, PCDHAC1, NAPA, BCL2L13, ZMYM5, SCD, POLR2H, PGBD2, EXOSC3, SACK1D, MIS18BP1, ATP5MF, NRBP1, AMBRA1, DPH1,
PLXNA2, VPS26C, SIRAL1, RAMAC, BTN3A1, COX5B, UCHL1, ZNF441, ZNF184, DMAP1, GPALPP1, TMEM208, NDUFS8, NAPEPLD, NOL7, MFN1, TMEM186, MRPL4, TTC4, PRKCSH, RPL32, PDRG1, MRPL27, RBM43, AGFG2,
FTO, INIP, SEMA6A, EEF2, TYW3, NME7, CATSPERG, CSAD, SLC39A6, SNORD101, FAM53C, RPTOR, MGAT1, SF3B4, DDX1, ZNF562, LINC00473, GPATCH11, ZNF419, NUCLEOLIN, ZC3H11A, BCL9, NEAT1, PHGDH, ABCA15P,
TRIP4, SLC7A5P2, RPL26, ZNF785, STRIP1, PRMT7, LOC100272217, PSMB6, PTPA, ABCC5, GARS1, ZBTB43, RUVBL2, ZSCAN22, BACH2, HNRNPH3, TMBIM6, ADAMTS4, NIPBL, NUP93, IBTK, DCXR, RAD54L, TBC1D23, PSMB2,
CHD1L, TBX3, ADAMTS5, SPOUT1, NME1, STARD4, EFCAB10, ZNF572, FDX1, PIK3R3, LGALS3BP, GTF2IRD1, GMNN, SAR1B, H2AC17, KRABD5, IFFO1, NDUFAB1, LOC730668, AP2S1, AGER, SCAND2P, ZNF709, MAP3K7, EID2,
COG7, FAM13A, SMYD5, LOC100128164, LSM4, HUS1, MPLKIP, GTF2E1, SCO1, ZNF737, IFI27L1, PRIM1, DDX51, COLEC11, MPP2, ANAPC5, LMTK2, IER2, LRSAM1, ACOT8, BRD3OS, TRAFD1, UBFD1, KYAT1, DYRK1B,
MRPL35, LZTFL1, PCDHGC3, ZNF284, PGS1, INO80C, NSUN5, SDR39U1, ABCA11P, PGBD4, KBTBD6, BORCS7, TMEM230, RCL1, SCN3A, IFT70B, HOXC9, MAB21L2, L3MBTL2, KDM4D, ATP6V0D1, ADGRE5, FBXW9, NSUN3, AAMP,
PPP3CB, LURAP1L, TBR1, AQP10, ZNF680, NOLC1, CHCHD5, PHKG2, NDUFAF4, TAF1C, ACTR2, RPL31, AMN1, TRIM27, ZNF599, ARPC3, LINC02913, ARV1, THAP9, PSMB4, RABIF, LOC100379224, PPP1R10, GTF3C2, FASTK,
TARS1, YTHDF2, CPEB4, RPS27A, CFAP69, JPX, ZNF555, SAMD14, CFAP119, CCDC86, ATG14, THEM4, MED10, OXLD1, RPS6KB2, ZNF267, PEX19, RDH11, ZZZ3, DHX36, MTREX, TMEM51-AS1, CCNG2, VWA5A, KDM5A,
POLR2J4, ALKBH8, HDDC3, MAP1B, IFT56, NDP, DRC7, ZNF770, RTCB, CCDC88A, CFAP251, MRM2, COIL, VIPAS39, PNRC1, RUFY4, IRAK1BP1, LSG1, RPS15, SNHG7, JMJD4, ZNF780A, COPS3, TRMT2A, PIGY,
ZNF233, IRF9, MIEF1, JPT2, H4C16, DUSP12, ZC3H7B, ARL15, HSD17B12, POLD3, GGA1, ZSCAN20, H4C9, RLIG1, KBTBD4, ZWINT, RPA2, DSTYK, BUB3, RPS24, MINDY3, ZNF343, POFUT3, XAB2, DHRS7B,
MGME1, P2RX6, MIEF2, DAGLB, BUB1B, PPIL1, TPX2, SERTAD4, PCDHA2, DCAF16, EMC4, DNAJC7, AFG2A, RAF1, MIA2, GTF2A2, POLR1A, SNRNP35, TAF1A, CCT5, WBP2NL, CLPP, ELOVL5, GPR85, ZNF230,
PGAP4, H4C4, PUS1, FAM161B, SLC36A1, MRPL45, CLSPN, TUBGCP6, CDC23, SLC38A9, SF3A2, IP6K2, TNIK, NOP53, KARS1, MFGE8, ZNF626, CCNG1, IQCE, GAR1, PPCDC, BCL10, HAND1, ATG16L1, DRC2,
ATP5MC3, LEMD3, DNAJC11, RANBP6, DPM3, ZFYVE27, ZNF773, ZNF90, CDC73, BBS12, CYB561D1, CCDC181, IER5, BCL7A, SNRPE, MAFB, CYB5D2, DNAJC9, B4GALNT1, KIF3B, GTPBP8, PYGO2, HTT, CSDE1, SCAMP3,
FSIP1, RHOC, LGTN, BLOC1S1, TULP3, PLRG1, RBM48, PITRM1, ZNF85, ACAD10, HELZ, PLEKHH2, CHN1, LETMD1, WDR53, MIGA1, TMEM161A, NIP7, ZNF493, NBR1, RPL24, YOD1, NKAPP1, CSDC2, LRRCC1,
DGUOK, DDOST, MED12L, ZNF354B, SEC61G, PRPF3, JUNB, RPL3, GXYLT1, COQ10B, SART3, FARSA, MDM4, ZKSCAN8, VCAN, RRN3, PEX39, TCP11L2, BCLAF1, NEMF, MIR155, HLTF, FAM13C, FAHD1, MLLT11,
PSAP, MTMR6, JADE1, STX17, MRPL16, CCDC159, RMRP, RPH3A, TEF, SNIP1, GLO1, MAML2, LRRIQ1, LOC100289511, EPRS1, ULBP2, RPL38, DRC4, LOC728613, APOL2, ZIC4, ZNF586, RECQL5, MCL1, MRPL19,
AP5Z1, PPIH, CLCC1, ZNF774, VPS50, NINJ2, IFT80, GTF2F2, GEMIN6, BCS1L, SLC22A17, NUDT21, HSPA1A, RABGGTA, PPP6C, RANBP1, LIPA, SWI5, CALCRL, DPF3, UBL7, SNHG11, GYS1, NDUFS4, ZNF440,
ERCC5, EIF3K, RAB29, TUBGCP5, LINC02381, ORC2, DLGAP5, ACTB, ZNF280D, SCOC, CIRBP, ABCB6, CCNL1, CWC25, DLD, HBS1L, TTF1, LYN, PTK2B, DCAF5, TCP1, HMGB1, TTC27, CHUK, CLASP2,
TMED7, METTL1, ATG9A, DNTTIP2, BAK1, SV2A, SLC30A5, SCAND1, PIGC, MIR1286, STOX2, RSBN1, RPP21, COA6, CENPH, MRPS24, WASL, RTTN, MTPAP, LTV1, NR1H2, BAZ2B, S100B, HLX, GRN,
TTC32, H4C3, BIRC6, ZNF879, MEG3, HIBADH, TMEM18, AKR1E2, SNAPC5, C5orf34, UNC5C, DMAC1, SAXO6, MED18, ZNF483, NABP2, NRP2, ZNF304, TNRC6B, ZNF767P, MBNL2, CSKMT, ETNK1, PSME3IP1, RPAP1,
CBX1, AGA, EHD3, HSP90AB1, CIAO2A, SUOX, GON4L, PDCD11, MBOAT7, DLL1, YME1L1, DRAM2, SPICE1, ANKRD13C-DT, PRPF40A, H3C1, SAP30L, TSEN54, HSCB, CALU, IMMT, PPOX, DIS3L2, SNRPG, YIF1A,
CHCHD2, STX16, CPEB3, ZNF689, LOX, DMTF1, RGS5, FIGNL1, ZNF678, DNM1L, PIGT, DOP1A, ARHGAP18, SLC38A6, ARL6IP5, FOSL2, LOC91450, ZNF814, SPRYD4, LMBR1L, ESD, CCAR2, RGS4, TBC1D13, SON,
DUSP6, TGDS, LRWD1, ABHD2, SCAF1, ATF7IP, KCTD20, ZNF577, TMEM94, SLC25A36, CEP89, GCC1, TIAL1, NSUN6, STAMBP, RAB2B, BOD1L1, PPWD1, TMEM115, PIGG, RFC5, ARMCX1, MRPL54, NOP16, DNAAF2,
TMEM126A, IMP3, RBM25, ST8SIA4, MINDY1, DHX38, RPL7L1, TPD52L2, RNF31, ZNF540, MAGOHB, BFAR, KIF21A, SYCE3, WDR47, CEP126, RNF2, H2AJ, EIF4B, TOMM20, CNIH4, SAPCD2, ZNF335, FLAD1, CADPS,
XXYLT1, ULBP3, PRKAB2, NOP2, HEMK1, BRMS1, IFT140, SLC35B4, ALKBH6, ZNF497, GUSBP1, NBR2, BCDIN3D, KDM8, IER3, BCAS3, RGL2, CEP164, CNST, MYH7B, TRMT1L, CHD4, ZDHHC4, PALB2, TSFM,
ZNF256, RNFT2, PPAN, WRAP53, TCTA, LOC653653, RNPC3, NDC80, TMEM167A, ARID5B, PRPF38B, RBM28, MTHFD2, TUT7, SCN2A, KIFBP, TADA1, RND1, CUTC, EIF3G, NANP, DDX46, IER5L, TRUB1, MED29,
RBM19, H1-4, CHRNB2, LEO1, LYSMD2, NFKBIA, HJURP, DLST, DNAAF8, COX7C, MRPL9, SHISA4, CFAP68, PNP, LMO1, RNF4, ZBTB26, UQCC3, TRMT10C, COMMD2, ZNF862, TACO1, ADAT2, GUF1, HNRNPA1L2,
RHOB, SRSF5, CCT6A2P, RDH14, POP4, NHP2, ZBTB49, TIMM9, UCK1, MTO1, KANSL3, SGK1, MRPL55, RNF216P1, SNX15, ALG1, ESCO1, NDST2, RPF1, COMMD3, CDKN2A, DROSHA, KDM5C, KLHL3, QPRT,
ARL13B, ALKBH2, RPS7, PRKCZ, NUP54, IPO8, FAM76B, SAMM50, RPS2, H1-2, ZNF880, HGF, GMPPA, MMACHC, LDAH, ZNF234, SPTY2D1, PRDM10, ZSCAN21, ETFDH, CPEB1, PIH1D2, EIF2B1, RPN1, GPC2,
CS, SZRD1, ACBD5, MRPS30, ATP5ME, MFSD11, TLR10, TNKS2, ACAD9, TSHZ1, DDX47, TYK2, CHTOP, UHRF2, NMT1, ZCCHC3, SEPTIN7P2, SNHG12, RFX3, PSMB1, WDR81, ATP6V1E1, GPKOW, PHAX, ATG5,
SNHG10, THYN1, PYCR2, PSMB5, FNTA, NUP214, HIRIP3, WDR11, ZC3H15, H2BC13, DPY19L2P2, TMEM258, CDC37, PIGL, PDK2, ITPR2, PHLDA1, SCG2, RBM45, PROX1, SFR1, CDK17, NCEH1, SNRPD3, LONP1,
POP5, EXOSC2, VPS72, TDP1, GOSR1, OSBP, RAB7A, RNASEH1, PDIA2, ZNF148, PACRGL, SLC38A7, LTN1, ATN1, ZNF684, SREK1IP1, COASY, ANKMY2, INTS9, NOC3L, TEFM, SHLD1, FAXDC2, ZNF804A, SNRNP27,
C16orf86, GPHRA, PILRB, METTL2A, GOLGB1
